# HP_ARTERIAL_DISSECTION

Organism: Homo sapiens
Source: MSigDB 2026.2.Hs, Human Phenotype Ontology

Arterial dissection. A separation (dissection) of the layers of an artery. [https://orcid.org/0000-0002-0736-9199]

Members (15):
C1R, C1S, COL1A1, COL3A1, COL5A1, COL5A2, EMILIN1, IPO8, PLOD1, SMAD2, SMAD3, TGFB2, TGFB3, TGFBR1, TGFBR2

Exact source: HP:0005294
